# negative regulation of UDP-N-acetylglucosamine biosynthetic process

Organism: Saccharomyces cerevisiae S288C
Source: Gene Ontology annotations
Aspect: biological process
Evidence codes: IGI genetic interaction; IMP mutant phenotype

Any process that stops, prevents or reduces the frequency, rate or extent of the UDP-N-acetylglucosamine biosynthetic process.

Genes annotated directly (1):
- ISR1 (putative protein kinase ISR1): involved in, IGI with PCM1 PMID:32579556; IGI with GFA1 PMID:32579556; IGI with GNA1 PMID:32579556; IGI with QRI1 PMID:32579556; 1 more

Identifier: GO:0106279
Parent terms: is a negative regulation of biosynthetic process; is a negative regulation of phosphorus metabolic process; is a negative regulation of nucleobase-containing compound metabolic process; is a negative regulation of small molecule metabolic process; is a regulation of UDP-N-acetylglucosamine biosynthetic process
Regulates: negatively regulates UDP-N-acetylglucosamine biosynthetic process
